# sphingosine-1-phosphate phosphatase activity

Organism: Drosophila melanogaster
Source: Gene Ontology annotations
Aspect: molecular function
Evidence codes: IBA biological aspect of ancestor

Catalysis of the reaction: sphingosine 1-phosphate + H2O = sphingosine + phosphate.

Genes annotated directly (1):
- CG31717 (uncharacterized protein): enables, IBA

Identifier: GO:0042392
Synonyms: sphingosine-1-phosphate phosphohydrolase activity; SPP phosphatase activity; SPPase activity
Parent terms: is a lipid phosphatase activity
